Clamp (Chromatin-linked adaptor for MSL proteins)
Drosophila melanogaster, UniBind robust binding sites

Method: ChIP-seq peaks with a well-placed motif match, within 500 bases of a transcription start site

Genes with a site, most supported first (2855):
Ip6k eyg lncRNA:CR43431 bi CrebB Drgx Pgant5 mid Scr pum mura lncRNA:CR42549 su(Hw) ph-p dx Trf4-1 oc NFAT CG11151 wcy Rtnl1 RapGAP1 noc cad INE-1{}3032
Fbl6 vg Psc L tef CG34386 sm smid SMSr Rac2 Pdp1 eIF4E1 OXA1L fz HGTX trbl mub Alh hth ss abd-A CG6656 CG18766 lncRNA:CR46085 Ubi-p5E
lncRNA:CR45530 lawc e(r) btd CG1354 CG1998 Set2 CG5004 slgA asRNA:CR45612 erm sob slp2 Cka bru2 CLIP-190 Clamp Drat lncRNA:CR45267 Optix pdm3 ptc egr inv lncRNA:CR44206
shot dup SRPK CG8306 lncRNA:CR43650 HnRNP-K robo1 twi gsb Src64B CG7546 bol Mob2 caup D stwl Hip14 BNIP3 skd lab Dfd lncRNA:CR44933 FBXO11 svp Tm1
fru Xrp1 lbe jigr1 Dr Ptx1 TRAM br Tlk Vsx1 mab-21 lncRNA:CR44499 brk ct fs(1)h Lim1 rdgA AP-1gamma CG1628 sesB unc-4 CG6891 dome Abcd3 asRNA:CR45611
CG17598 CG17600 Glyp Rab5 Atxn7 Bacc Pgk Traf4 Cpr Trp1 lncRNA:CR44867 ssp3 CG9331 Not1 14-3-3zeta lncRNA:CR46336 AGO1 Patronin CG6424 sktl dom CG30394 dve Eip63E CG3408
Nedd4 lncRNA:CR45559 CG18549 Dic1 Elp6 eff nsl1 bnl lbl cnc pnt Hsp68 Npl4 CG1907 wapl sgg Nost Sec16 Paics hep CG32638 sncRNA:204 tRNA:Pro-CGG-1-1 tRNA:Arg-TCG-2-2 sens-2
prd asRNA:CR44592 nub dac Tsp42Ea CG30159 Coq9 CG30496 lig dap CG11825 RanBPM en fra Su(z)2 CG6329 mRpL53 CG33155 Sema1b sbb slim Topors CG10321 Gp150 CG3788
betaTub60D Pdk1 ebd1 zpg Rexo5 lncRNA:CR46000 exex Nelf-E RpL14 snoRNA:U49:66Da Galk Doc2 scyl CrebA DCP2 wnd croc tacc Itpr ps Men E5 gish fray Nop56
mats Rox8 CG5986 mask Ets98B gw AMPKalpha Ilp6 CG12730 asRNA:CR45518 Act5C sws mei-P26 Sp1 alpha-Man-Ia CG1737 dlg1 Amun pdgy Dbct HDAC6 CG9114 disco Pp2B-14D Axs
upd2 run Reph tutl CG31650 eya Snoo 297{}323 SoxN INE-1{}6238 Doc{}1733 salr ham invader4{}2241 invader6{}4869 Dscam1 eve lolal rib Sdc Synj flap CG5504 NKAIN lncRNA:CR45805
PAN3 bip1 Dhpr 412{}962 CG42671 mirr Sox21a Gbs-70E asRNA:CR45396 Eip75B tey CG12974 pzg kra FER Fmr1 sea Droj2 rdx Glys Hsc70-4 cpo repo InR CASK
lncRNA:CR44092 lncRNA:CR45217 gb wdb larp Bicra Cul5 INE-1{}3492 tmod Hmt4-20 peb CG44774 IntS6 lin-52 CG15771 CG3097 Trf2 lz dsh MFS10 gce Chsy Chc tay Tob
B-H1 asRNA:CR44340 chinmo Lam Brd7-9 GlcAT-S Dlg5 bun pdm2 Vha68-2 elB lncRNA:CR44733 lace beat-Ia heix CG17328 lncRNA:CR44904 Pax tsh asRNA:CR43948 CAP psq arr chn Trpm
Ufc1 Rho1 Dek mbl Smurf grh lncRNA:CR44652 Egfr Sesn CG46429 egl Tudor-SN CG32264 shep CG42445 Fhos CG32066 chrb Sema5c CG5151 Oatp74D fz2 ebd2 Ten-m lncRNA:CR45962
SPoCk Mes2 mir-9388 FBtr0445496_df_nrg FBtr0445497_df_nrg mtd lncRNA:CR44331 Glut4EF Nuak CG10126 lncRNA:CR46153 tara HMS-Beagle{}4853 slmb loco CG11791 spz Gfat2 ttk moody trol lncRNA:CR42794 Cph mamo NetB
asRNA:CR44429 ENGase Bx bbx aop daw GATE{}4951 Thor bowl ed Naprt eIF4A milt Ndae1 CG7778 vir-1 CG2201 Tsp42Ef wech Lpin wun lola CG9062 CG13220 Cyp317a1
clu mrj asRNA:CR43898 l(2)k01209 MESR4 GEFmeso lncRNA:CR44648 qsm mir-311 mir-310 mir-312 FBtr0304312_df_nrg FBtr0304419_df_nrg FBtr0304467_df_nrg FBtr0472752_df_nrg FBtr0472753_df_nrg FBtr0472754_df_nrg ASPP CG30289 CG10433 apt Pde8 ken Kr CG13917
CG32486 Uev1A CG33523 BS{}933 lqf CG32369 Unr CycA rols caps CG7255 Galphaf lncRNA:CR45936 ftz-f1 Indy rgn Poxm Best1 ems CG45218 wrd Ppcs cic tRNA:Thr-CGT-1-3 tRNA:Thr-CGT-1-2
XNP Nf1 CROT CG12877 stg Gycbeta100B CG32813 dnc cib norpA OtopLa CG3823 CG34417 jockey{}80 asRNA:CR45620 sdt Miga Pits CG4404 Gmap lncRNA:CR43132 sd Dora CG8034 CG3164
E23 drm capu vri Tep2 Hnf4 Aldh CG43051 snoRNA:CG43051-a H{}2473 grp CG31808 tup brat Alp12 CG13085 INE-1{}2257 chk CG45092 so Gdap2 asRNA:CR45281 Tret1-1 Nadk1a CG12862
aPKC olf186-M Ntan1 hppy Fkbp12 CG8929 Liprin-gamma mRpL43 CG30183 Usp15-31 297{}897 zormin BtbVII Larp4B Tnpo LanA sgl FB{}nmo-FB-NOF ergic53 Slc45-1 fry Ae2 Rbfox1 klu CG33947
CG46439 Iyd CG10660 lncRNA:CR45681 Rgl Plp Phs Agpat4 Ilp8 lncRNA:CR45756 lncRNA:CR45922 lncRNA:CR45392 chb AcCoAS P5CDh1 jim Sfxn1-3 INE-1{}3795 opa Jhbp3 lncRNA:CR45793 Pak alpha-Est10 grn lncRNA:CR43459
Jupiter Afti pnr lncRNA:iab8 tRNA:Thr-AGT-1-7 Mvl SNF4Agamma E2f1 CG6726 CG17110 Irk1 CG46310 CG31140 KrT95D Syx1A Orct2 mld Lnk E(spl)mbeta-HLH Ald1 RhoGAP100F prage ph-d Mct1 CG14053
Syx4 spoon Mlc-c mir-3645 FBtr0309643_df_nrg FBtr0309644_df_nrg CG3847 Trxr1 Zdhhc8 Hex-A Imp l(1)10Bb Gapvd1 Gs2 Lsm12a Chpf Ype Tpst CG46311 lncRNA:CR44655 Flo2 CG9921 Dsp1 S6KL Pfrx
Hers lncRNA:CR45610 bves papi mxt CG31635 numb CG5381 JhI-21 RpL7-like CG34164 CycE lncRNA:CR44409 Fas3 Hr38 crc CG46314 INE-1{}5624 CG46385 ACC Nup44A Acsl CG30344 gem CG46319
Galphao shn snoRNA:Me28S-A1322 ttv Cdk4 CG14502 Sik3 18w a Reg-5 asRNA:CR43257 CG9205 UGP Hsp27 aay CG11658 lncRNA:CR43973 INE-1{}3332 mib1 CG13073 CG5577 asRNA:CR45175 Dysb fng CG10512
Targ1 Targ2 asRNA:CR43629 CG9839 neur CG42327 Ace CG12402 trx NK7.1 Meltrin Abd-B FBgn0264751 Scsalpha2 Dys Syp asRNA:CR46055 Sar1 Kal1 REPTOR ash2 plum RpL4 BCAS2 betaTub97EF
RpS3A toy Vinc CG2865 Tirant{}24 ec CG5966 pod1 Setd3 CHES-1-like snz CG2258 sni CG10962 nej CG34408 CG2889 nocte ras Met 297{}109 Ten-a hwt mir-9377 FBtr0445484_df_nrg
FBtr0445485_df_nrg NetA upd3 Cdc42 Cyp6v1 asRNA:CR45466 INE-1{}6133 Usp2 CG4297 Gsc Duox NTPase lilli Mad bark slp1 INE-1{}4982 lncRNA:CR43857 mts Bsg Btk lncRNA:CR46454 lncRNA:CR45354 sky CG43739
tio lncRNA:CR33987 ZnT41F INE-1{}5643 lncRNA:CR45280 ced-6 Nt5c lncRNA:CR46322 Hr3 CG46321 Prx6c Git Elp2 CG33144 lncRNA:CR44299 CG13204 Lac Prosap Sdb Shrm Asx Kank Zasp52 lncRNA:CR45022 par-1
Treh Fkbp14 CG13506 Gpat4 CG3386 Rap1 Svil Ldh nmo Doc3 PGRP-LA Prps CG5946 snoRNA:Me28S-A774b RpS12 bbg Exn lncRNA:CR43250 Mkp3 Aldh7A1 CG14085 lncRNA:CR44679 CG14450 CG11367 CG31522
ctrip Rga CG2017 alpha-Est7 Nmdmc CG9399 ATP8B GstD1 jvl PKD Mekk1 msi lncRNA:CR43644 gro CG14253 mrt mir-279 FBtr0472724_df_nrg kay H{}1456 heca PH4alphaEFB FeCH Map205 SkpA
N CG2930 yin Efr sqh C3G CG43736 Tom40 Ypel spri Hsc70-3 CG1764 CG11178 Prp5 CG11655 UQCR-14 hang RpS19a RhoGAP15B B-H2 CG14223 zld pico INE-1{}6147 Msp300
H15 CG11030 lncRNA:CR46196 pes tRNA:Asp-GTC-1-6 CG31886 lncRNA:CR42746 cact CG5888 squ INE-1{}3318 Max{}5289 INE-1{}5091 Gadd45 lncRNA:CR43724 PCB kn tRNA:Ala-TGC-2-1 CG46315 Orai MFS14 CG10737 Rgk1 CG13868 Pu
HmgD Swim lncRNA:CR44763 asRNA:bsAS GstE12 CG13907 Glut1 CG2211 msn Tet CG14995 scny vvl lncRNA:CR32385 Hsp26 lncRNA:CR44544 Aps lncRNA:CR32111 fax lncRNA:CR43870 INE-1{}3964 HB{}3970 Tsp74F Cat asRNA:CR43889
kug CG42674 eRF1 Hem IleRS CG12768 INE-1{}2726 corto PEK CG42724 tRNA:Tyr-GTA-1-5 tRNA:Tyr-GTA-1-4 GstZ2 SdhC Tctp fabp mthl5 Hsp70Ba CG6225 tal-1A tal-2A tal-3A tal-AA Rt1b{}1356 Set8
stumps srp cher sr CG6040 Delta Ire1 CG31145 CG33111 eIF4G2 CG17786 dan Tl CG5611 Mtl Mgat2 lncRNA:CR45565 Rift zfh2 su(sable) CG3638 Rala CG15894 CG3842 Moe
His3.3B mgl CG15247 INE-1{}5324 mir-9370 FBtr0445463_df_nrg FBtr0445464_df_nrg wisp lncRNA:CR32660 Prp16 CG9281 CG15601 disco-r goe CG4928 xmas Nt5b out CG1812 lncRNA:CR44218 ush PNUTS tim odd tkv
rau Gpdh1 CG9154 Kr-h2 CG9175 Spn27A snRNP-U1-70K CR43142 RpL36A Apoltp Art8 dUTPase lncRNA:CR43314 CG6785 B4 CG17321 Ttc19 Acn Top2 H{}1612 CG42238 IntS3 l(2)k09848 Debcl Eb1
HMS-Beagle{}3102 Asap FBgn0033356 Tom7 FBgn0053199 Mef2 Amph lncRNA:CR45279 Iswi GLS SCCRO3 Sans tei mam Gpo1 CG8405 CG8435 insb asRNA:CR45270 Dgp-1 hts mei-W68 tapas lncRNA:CR44651 CG11180
FAM21 exu galla-1 Act57B ktub CG34029 Vrp1 ari-2 CG3163 HSPC300 Pcyt1 CG1146 CG12605 Tie CG7457 Idh PGRP-LC Ubc4 lncRNA:CR44715 lncRNA:CR44717 CG10616 Sap130 stv nuf Zip71B
Tollo Notum blot Eip74EF lncRNA:CR45393 Gbs-76A asf1 l(3)76BDm Usp32 Rab8 asRNA:CR46484 M6 Glg1 Arf1 CG11109 asRNA:CR45969 micropia{}2987 Quasimodo{}4613 cpx hkb eIF3a CG1074 INE-1{}3806 INE-1{}5230 jagn
pyd3 CG2747 PolI asRNA:CR45549 ScsbetaA RhoL CG9393 Vps45 CG46467 lncRNA:CR45054 Cad86C Ak3 wkd lncRNA:CR45582 asRNA:CR17025 asRNA:CR46354 B52 flfl l(3)L1231 Atx2 lncRNA:CR44133 CG18213 Trm7-32 Vha100-2 CG31224
sqz Stat92E RpS30 how CG10365 sba danr lncRNA:CR46098 rdog alph sima zfh1 eEF1alpha2 mav mir-954 FBtr0304451_df_nrg FBtr0472762_df_nrg spdi east gt kirre mir-4962 FBtr0309621_df_nrg FBtr0309622_df_nrg CG32772
Ctr1A CG14441 Sxl fz4 Ubr3 mys Caf1-180 lncRNA:CR44507 lncRNA:CR44508 l(1)G0320 lncRNA:CR44016 CG10347 ATP7 CG11085 asRNA:CR45621 Aven CG2540 lncRNA:CR44619 Flad1 Remo CG1640 CG12177 Nna1 CG33177 lncRNA:CR44662
asRNA:CR45000 Fim CG6867 Rip11 CG7884 lncRNA:CR43862 Mnr dod GCS2alpha INE-1{}2002 galectin ND-15 kis lncRNA:CR46258 dock CG3862 frtz CG17646 Wdr62 CG4267 dpp Sf3b2 CG17219 CG31957 chic
Kdm5 nrv1 CG13775 CG3430 wg BS{}321 LanB1 CG7115 asRNA:CR45008 CG17292 asRNA:CR45341 IP3K1 eEF1delta Samuel ab Stalker2{}1791 CycY CG9932 Cul3 asRNA:CR44866 CaBP1 CG5953 CG17928 CG10283 ref(2)P
S2{}449 H{}2191 CR43158 lncRNA:CR44918 1360{}1967 CG41378 Atf6 Src42A jing CG15236 lbm esn Br140 Incenp M7BP lncRNA:CR44444 U2A asRNA:CR45108 Dgk CG2915 Rs1 RagC-D gcl snoRNA:gcl-a Myd88
mir-14 FBtr0472715_df_nrg CG1648 CG34033 Pka-R2 Prx6b asRNA:CR45134 trsn Pef tou achi Sin3A fl(2)d conv Sps1 tej CR10102 Arc2 phyl snoRNA:Me28S-C3227b snoRNA:Me28S-C3227a snoRNA:Me18S-C1366 Uhg5 CG10139 CG8089
CG7544 Stacl Erasp Cep89 spin Pgant9 IntS8 Pkc53E qkr54B Tes HPS4 imd Dp1 edl lncRNA:CR43399 PCNA hbn HmgZ LBR Rtf1 lncRNA:CR44759 lncRNA:CR44760 RYBP fd59A NaCP60E
CG2765 CG3776 RpL19 DIP2 wac CG1317 CG8993 Fife Asciz CG32280 CG14971 wit Syx17 Blimp-1 Sse DnaJ-1 CTCF Quasimodo{}6174 HP4 CG8209 Sarm Cpsf6 foi GstO1 CG5653
CG5021 CG32032 Hsp22 asRNA:CR45804 lncRNA:CR46006 Plod Dyro CG10418 Cul6 Trl mnd MsrA CG10516 Brr2 CG9674 CG7460 skl MYPT-75D CG9300 Ltn1 trc CG32221 Ac76E Rcd2 siz
Syx7 Wnk Syn1 mael Cont Rm62 Gasp pb lncRNA:CR45915 lncRNA:CR45906 lap rn lncRNA:CR44334 CG11035 unc-45 CG11737 Ras85D Rlb1 cwo CG6325 CG31278 KP78b KP78a l(3)neo38 lncRNA:CR45595
foxo smp-30 Cp190 CG4338 CG5478 blp Hmx lncRNA:CR45223 F{}1382 moi Ada2a Polr2D Tgs1 l(3)05822 Epg5 S2{}1385 CG6231 Orp8 EloB Srp14 lncRNA:CR44178 Smyd5 Oga C15 lncRNA:CR44032
CSN6 wake CG31141 CG34290 Uck CG7006 Tnks RASSF8 E(spl)malpha-BFM E(spl)m8-HLH eEF1gamma CG2310 Diedel CG11498 tll PMCA CG11360 ey INE-1{}2904 sc Rab27 mei-38 Hr4 boi Zw10
Klp3A CG32795 tyf Ptp4E Rnp4F PGAP1 cv lncRNA:CR45668 Pat1 CG14434 Inx2 INE-1{}3556 dpr14 Upf2 CG1571 Hexo2 CG7246 HP1b BCL7-like CG32687 lncRNA:CR44766 stx Ran p24-1 Usp7
lncRNA:CR44568 Agpat1 fne CG2200 CG32645 CG4318 CG4332 tRNA:Ser-AGA-3-2 Top1 Nipsnap CG32576 caz CG9917 CG32579 FBgn0267912 CG43658 chas upd1 lncRNA:CR43492 rictor lncRNA:CR44885 HERC2 Pp4-19C cactin Dd
CG1486 al aru CG17712 CG17648 asRNA:CR44114 insv HemK2 Snapin Tnpo-SR RpS21 CG3104 FASN1 lncRNA:CR43928 CG11927 CG9171 bchs CG9016 Galt CG4502 RpS13 CSN8 Akap200 tai Bka
snoRNA:Me18S-A1576 Uhg2 RpL13 Dref Nse4 CG6729 Ubc2 lncRNA:CR45724 Tmem214 lncRNA:CR44591 CG31729 kuz lncRNA:CR31840 PRL-1 Idgf3 osi tweek lncRNA:CR44392 Oli lncRNA:CR44410 amos mir-4946 FBtr0309719_df_nrg Polr1D CG10631
mir-4973 lncRNA:CR45347 FBtr0309624_df_nrg FBtr0309625_df_nrg vari Hr39 Tsp39D Lamp1 1360{}504 Nubpl lncRNA:CR43765 CG10417 lncRNA:CR42646 CG17266 Rpp25 phtf ubl koi Cyt-b5 lncRNA:CR44209 CG43341 LRR CSN4 Pabp2 CG42516
Pbp49 CG1888 lncRNA:CR43651 FBtr0304459_df_nrg magu Hdc lncRNA:CR45265 CG9003 ADD1 PI31 Cam lncRNA:CR43900 lncRNA:CR30055 GLaz CG6191 CG45088 CG8547 Ih fus asRNA:CR45143 CG30089 cato Paip1 Dark GstS1
CG14478 OstDelta asRNA:CR44416 Dhit Mapmodulin Nup75 CG42518 MED9 CG15099 Toll-7 grau CG9346 shg mago Tmtc3 Panx CG9485 Sara TAF1C-like MESK2 pirk mei-S332 Nup214 ReepA Pym
Pask Phm CG4612 Brca2 Nurf-38 gol CG32344 Ptpmeg CG13895 mwh Gk2 Dbx CG5704 CG5707 lncRNA:CR45820 snRNA:U11 CG10866 scrt lama CG46456 CG13287 CG10479 sfl Vps8 Sh3beta
Pop4 asRNA:CR45868 CG6765 dally CG13315 CG44838 RpS9 asRNA:CR45121 CG43693 byn CG42709 MICAL-like CG8745 Ptip Hsp110 asRNA:CR42871 hzg Diap1 CG13046 aos Nrt Lmpt Rbp6 U4-U6-60K CG7564
hid Capr fal asRNA:CR46048 Deaf1 Fibp rdgC ZnT77C CG32425 CG10565 Tsr1 transib3{}2949 F{}4636 1360{}3728 INE-1{}4435 1360{}4545 invader3{}4695 eIF3f1 S{}1208 CtsF asRNA:CR44019 Hph MTA1-like ftz invader3{}1256
Pif1B Pif1A CG11980 CG31100 CG9467 CG8526 tws Ugt35C1 Ugt302C1 cu CG44037 grsm Spc25 sqd kmr CG7987 btsz CG42788 Set FBgn0263740 FBgn0263755 lncRNA:CR45911 mor Hel89B bdwf
Patr-1 Dad htl Hs6st PIG-L psidin CG15696 Calx AnxB9 PolA1 Eip93F CG5346 CG17625 Gclm lncRNA:CR45650 CycB3 Fur1 mir-1000 FBtr0304486_df_nrg FBtr0472816_df_nrg CG12290 ro T48 tau mino
lncRNA:CR45566 asRNA:CR46104 CG1647 spg eIF4E6 CG1951 Brd8 Cisd2 Usp1 Ptp99A Jasper lncRNA:CR46113 dco PNPase Rnf11 vnd Mybbp1A RpL36 a6 mir-2496 FBtr0304439_df_nrg FBtr0304440_df_nrg CG4199 Rtca asRNA:CR44382
CG2924 lncRNA:CR45480 CG14050 CG2841 Marf ogre unc-119 NELF-B CG12155 orion sn CG2256 CG1440 Larp7 mxc CG17754 CG15211 Tirant{}5840 sofe CG2186 Rpt3 CG11122 Kap3 e(y)2 CG11695
bif Vlet rudhira Sclp Tis11 RpS15Aa AMPdeam mud mRpS25 INE-1{}2999 CG9213 INE-1{}3528 f 1360{}154 COX6B CG18809 CG33932 Rpp20 sw smo CG17078 U2af38 Stip1 Plc21C Clp
PGAP2 Pino CG15356 CG15362 Su(dx) oaf Slh pogo{}297 CG9663 Pif1 CG31776 for CG2818 CG31955 CG10019 Psf2 eIF3h senju Oscillin smal CG9547 Liprin-alpha nrv2 Pvf2 MICU1
Spn28Dc asRNA:CR45257 Mcr SLC5A11 lncRNA:CR44120 CG14273 tRNA:Phe-GAA-1-3 CG9515 rost Oatp30B EMC3 Dpy-30L1 CG33695 salm crol Fam92 CG16890 S{}2327 Arpc1 Orc5 Rab14 Su(H) Uxt PolD3 sna
lncRNA:CR44974 Ku80 CG46309 lncRNA:CR45355 Cyt-c-d CG31743 CG32832 CG34313 GCS2beta CG5131 CadN Jwa Nedd8 CG17343 dnt Tep4 snoRNA:Psi18S-525a Nhe2 mir-9374 FBtr0445490_df_nrg Mondo His4:CG31611 His3:CG31613 Cul2 eEF2
INE-1{}2262 1360{}6335 Max{}6542 lncRNA:CR45471 INE-1{}4432 S{}635 Tc1-2{}2579 Ptr invader6{}2302 Vha16-1 Trap1 Bap170 Tsp42Ej Adk3 slv sut1 Nup50 CG30373 pnut lncRNA:CR44276 Cyp4e2 stmA flz snoRNA:Me28S-G3255a snoRNA:Me28S-A982a
snoRNA:Or-aca5 Rme-8 unpg asRNA:CR45132 sel whd Tapdelta wal CG13197 CG8321 128up CG43191 fdl Mvk CG33672 sca seq CG17724 Kdm4B CG6357 RN-tre cg mRpS16 PRAS40 mspo
Lap1 unc-5 CG42524 bdg CG8414 Hmgs Sema2a asRNA:CR44375 CG46491 Bap55 Lhr CG10936 mir-3643 FBtr0309602_df_nrg FBtr0309603_df_nrg fj lncRNA:CR42736 CG5174 tRNA:Gly-GCC-1-9 CG30122 tRNA:Trp-CCA-2-2 ena CG11961 CG9416 hpo
hrg CG9945 Hil Rx CG10543 tud Rae1 Vps35 wdp px CG42867 Ppa lncRNA:CR44762 vir Ice1 Golgin245 CG9815 Dcp-1 pita retn sona Cpes CG5569 Ak2 Rap2l
snama Rpn8 CG4622 pain gsb-n p130CAS Cypl Hipk Aplip1 rho Tmhs rasp Hsp83 CG14965 sty Ras64B Rop ImpL2 CG46460 CG15019 axo Con l(3)psg2 PXo MCU
dikar wrm1 wrm2 Cln7 Srp19 qm Quasimodo{}947 syd Arl5 CG13671 CG5989 Srp68 pix CG3529 lncRNA:CR46003 CG7394 lncRNA:CR43887 Atg1 ome lncRNA:marge Pdi CG12713 Taf4 Dab Pep
Ndfip Krn rpr CG4174 CG13380 tRNA:Pro-CGG-2-3 lncRNA:CR45938 nkd lush CG9372 Papss gogo ND-39 Spc105R eg CG14561 lncRNA:CR46475 Cr1a{}1607 INE-1{}4532 Cr1a{}5145 gypsy8{}5279 Vps24 Enoph diver2{}5240 Wdr33
cas Antp lncRNA:CR45899 Prat dsx lncRNA:CR46126 Unc50 CG8043 CG11755 Kdm2 D1 GstZ1 CG16779 CG9386 BckdhA Cap-H2 MED7 Fdh CG4820 RpS25 Csk Lk6 tRNA:Phe-GAA-1-7 tRNA:Phe-GAA-1-6 asRNA:CR43460
ATPsynE Pde6 Fbxl7 msps pad SF2 GckIII alt CG43102 CG31122 EndoA GluClalpha hdly CG3337 Nelf-A mir-998 FBtr0304322_df_nrg FBtr0472814_df_nrg CG31176 glec Efa6 Irp-1A asRNA:CR45648 CG45049 CG7029
lncRNA:CR43654 p53 TfIIA-S CG13603 CG5902 Ppox Cad96Ca CG31098 lncRNA:CR46102 Tsp96F SppL E(spl)m7-HLH CG31075 grass pll TfIIA-L CG5938 NSD BOD1 fkh CG15514 RpS8 CG7920 Fer2LCH CG15536
cindr CG1750 spn-F gammaCOP Cr1a{}4777 1360{}1617 Actbeta 1360{}5479 CG13377 ewg CG16989 CG11382 futsch Adar arm AANATL7 egh w lva Nsun2 dgt4 Fas2 ovo lncRNA:CR44833 Pop1
CG4766 lncRNA:CR44498 Spx Rbcn-3A Tirant{}73 sov lncRNA:CR43496 bou lncRNA:CR43837 CBP UbcE2H fend lncRNA:CR45542 Gga Ptpmeg2 CG15312 Hmr CG2124 CG15209 Myo10A Klp10A CG1572 PGRP-SA PhKgamma CG1578
CG1806 CG42258 sno mew CG15742 HDAC4 Bcat ben tRNA:Arg-TCG-1-1 CG9095 dah CG6340 sog mbt r Septin4 Ankle2 asRNA:CR44124 X11L par-6 CG8188 Socs16D ari-1 Ggt-1 CG18259
htk CG7332 RhoGAP18B CG7914 CG14194 INE-1{}5610 CG12531 CG1695 CG1532 1360{}3688 l(2)gl Creld Sam-S lncRNA:CR44220 lncRNA:CR44222 ex Ets21C ds Got2 Axud1 toc ND-B14.5B cutlet Atet ine
dpy Fnta cype Hel25E CG11034 dsf Daxx Sec61alpha lncRNA:CR45463 Dpp10 Nhe3 homer Hrb27C Rab30 Caper CG5973 Tep3 CG7231 Glyat Acbp1 Piezo Pvr strat mtsh AlaRS
fy emb lncRNA:CR44991 Naglu grk CG13096 Sema1a C1GalTA Ggamma30A Mtpalpha CG13117 yip2 Pen Wdfy2 SmB KdelR TfIIB Bug22 STUB1 INE-1{}6203 Cog4 CG6144 Reps l(2)gd1 kek2
bru1 eRF3 SC35 CG15484 CG6180 Sfmbt CG5439 CG43925 hbt osp mol ck CG33679 esg wek EndoGI chif Hyls1 CG4455 Idgf2 Tpr2 dl lncRNA:CR46204 mir-124 lncRNA:CR45919
FBtr0304299_df_nrg FBtr0472730_df_nrg Socs36E CG15160 CG10600 Nak Tango6 l(2)37Cb l(2)37Cd lncRNA:CR44977 tj CG10165 CG9328 Itgbn 1360{}493 F{}2237 1360{}4178 invader1{}4851 INE-1{}5400 CG31612 INE-1{}5424 HB{}5494 CG42748 1360{}1586 1360{}1590
diver2{}3046 micropia{}3400 EcR Pld Rab2 Mob4 asRNA:CR44169 coro Tsp42El pk CG1850 CG1602 PIG-G Corin blow coil Socs44A dpn lncRNA:TS18 RyR CG13743 Rad51D Rab32 Pkn l(2)03659
wun2 CG1902 CG30338 hebe CG1663 CG12744 peo Sec24AB COX7C Jra Syb CG33474 pre-lola-G asRNA:CR45135 luna E(Pc) rho-7 CG8298 Mppe pds5 CG18343 INE-1{}4956 Dyb Dh44-R2 vis
INE-1{}4971 AspRS Nmda1 NAT1 Cap-G Dp Fsn Pex13 fsd ATP8A Roe1 stj Sox15 Cpsf160 CG10151 ND-B15 Cyp6a17 Cyp6a9 scb Arf6 Prosbeta1 Rrp42 Dg mRpL34 CG30094
Nox lncRNA:CR45232 knon CG4927 CG5065 NiPp1 CG6805 Prosalpha5 NT5E-2 eIF3b RpL18A swi2 rdgBbeta CR45315 Ttd14 Hs3st-A CG15097 CG15117 MED8 Nnf1a insc otp Sou RIC-3 cpa
CG10527 Tbp Fili CG34370 Plekhm1 snoRNA:Me18S-C1968 babos BS{}871 CG4610 dnr1 RpS24 GrlHz l(2)k09913 Klp59C CG43795 Eglp4 Alg3 kcc PPP1R15 CG4049 CG3253 Fatp3 mir-4985 FBtr0309661_df_nrg FBtr0309662_df_nrg
bs CG16896 zip mRpL17 fwd klar lncRNA:CR46249 lncRNA:CR42719 emc tRNA:Ile-TAT-1-1 Usp10 bab2 ru CG13937 dos Pxn MEP-1 CG42245 CG2162 PIG-C CG12016 Dpm2 CG43074 Scsalpha1 Faa
ens Cpr64Ad ago CG11357 CG32243 RhoGEF64C lin-28 sif CG10576 Txl CG10147 Bulli form3 msl-3 BBS1 melt pst Sec63 RNaseX25 CG7565 cert Rab19 Prim1 CG7083 Gug
rhea hry CG43783 orb2 Argk1 Klp67A CG4452 asRNA:CR43481 Shc Atat CG42673 Ufd1 NaPi-III GlcAT-P lncRNA:CR44718 lncRNA:CR44719 Sugb CG14132 loaf RpL10Ab snoRNA:Psi18S-920 ssp app SCaMC Ptp69D
SmD1 CG32112 CG11263 INE-1{}2715 CR14117 dysc DCTN1-p150 CG8833 CG17364 Nprl3 upSET btl RecQ5 dlp Tom sstn CR43972 lncRNA:CR45754 CG13055 Serinc Prosbeta6 Abl Baldspot CG9705 mus302
CG9706 TSG101 CG3764 Fit2 CycT Adgf-A Adgf-A2 CG5535 CG7408 CG44004 CG13698 RpL26 CSN1b Prp6 CG45081 CG42637 Gyc76C Kap-alpha1 CG14104 lncRNA:CR32218 Su(Tpl) FRG1 Rbbp5 Las Psn
kni CG13252 CG32432 Pdss2 Aef1 barc olf413 l(3)04053 CG7369 lncRNA:CR45659 1360{}1119 ND-MLRQ mir-4942 INE-1{}4071 FBtr0309730_df_nrg 1360{}1160 Rt1c{}1573 vtd lncRNA:CR45181 CG9776 INE-1{}3661 lost lncRNA:CR45187 CG31523 CG14657
Mms19 Kat60 kkv Nmdar1 CG43845 CG2519 CG12171 Sec23 CG2082 Sec20 dgrn Osi6 Dmtn gpp zen Ama lncRNA:CR45593 alphaTub84B Tailor CG10098 alpha-Est8 CG2641 Os-C CD98hc puc
CG7878 CR18228 1360{}2276 Sgt1 CG7483 Arl2 COX7A drn Kap-alpha3 Son Calr Scm Pnn snoRNA:Psi18S-1275 RpS29 CG12945 CG8507 Teh1 CG11722 mtTFB2 TAF1B Invadolysin CG42795 jumu lncRNA:CR44938
Irp-1B Rrp46 CG6621 H{}2835 RpL24-like CG5276 dpr4 Mrp4 G5{}1291 CG6923 CG43062 Cad87A CG4702 CG10038 Pp1-87B NANS Desat1 CG14395 Paip2 pic Dpm3 side-IV lncRNA:CR45914 CG31337 lncRNA:CR43641
red kibra mir-2493 FBtr0304477_df_nrg FBtr0304478_df_nrg Kpc1 CG42542 pxb glob1 Rbf2 CG32856 Mettl4 CG5292 sll CG14322 osa Rim eIF1A Vps39 Mpc1 CG42613 cdi CG5835 nanos CG11779
vib CG15025 CG6184 bon Ktl lncRNA:CR44265 lncRNA:Hsromega lncRNA:CR46056 PyK AdipoR klg CG4467 GILT3 Spase22-23 Orct Cftr shams CG11920 fd96Cb CG33095 CG33096 scrib CG6330 CG6066 CG5880
CG34354 lncRNA:CR46078 Prp39 snoRNA:291 RpS7 CG9717 CG2246 stops CG34347 heph PlexB INE-1{}5315 Slip1 CG46466 INE-1{}2747 eIF4G1 mGluR PlexA G9a CG3038 l(1)sc svr elav lncRNA:enrr Dredd
INE-1{}5267 INE-1{}5271 CG43867 CG14795 inc lncRNA:CR45478 csw Pgd CG3191 HB{}5935 lncRNA:CR45197 per Spg7 Lint-O CG14270 CG10803 CG2875 Mnt HIP-R Cmtr1 CG15375 Cbp80 Torsin Pdha Proc-R
CG4041 Hgsnat CanB SK jockey{}60 lncRNA:CR45517 Vsx2 OtopLc asRNA:CR45520 Rab18 jockey{}3023 CG42240 PpV ND-ASHI Fum1 Pink1 1360{}76 CG14435 Tmf lncRNA:CR45531 CG4586 bys CR33222 snoRNA:Or-aca2 RpS6
alpha-PheRS CG2129 Corp Sptr CG12112 CG12065 CG12081 Rbm13 lncRNA:CR43836 CG12115 Dsor1 RpS28b Idgf4 ZAP3 lncRNA:CR43899 Hk CG43347 Ant2 CG1637 Cyp4g15 inaF-D Karl CkIIbeta CG15739 CG10353
SelG Cyp311a1 moon mdu Tomosyn Smr CG15743 CG1622 CG1662 lncRNA:CR44620 lncRNA:CR44621 Nadsyn g CG14408 dob RpL37-1 Scamp PGRP-LE ArgRS CG8578 FBgn0259700 Fur2 eIF2alpha Nemp if
mRpL22 Sap30 RSG7 wus CG13001 RhoGAPp190 mnb INE-1{}4898 wupA CG6023 CG15046 Flacc CG32536 CG32537 Idh3a CoRest CG14220 Naa20A MKP-4 e(y)3 meso18E lncRNA:CR44889 CG34331 Phf7 AnxB10
Stt3A CG32512 lncRNA:CR45500 INE-1{}1977 1360{}4349
